Disease: Cranial Nerve Injuries
Species: Rattus norvegicus
Database: Rat Genome Database disease ontology annotations
Description: Dysfunction of one or more cranial nerves causally related to a traumatic injury. Penetrating and nonpenetrating CRANIOCEREBRAL TRAUMA; NECK INJURIES; and trauma to the facial region are conditions associated with cranial nerve injuries.
Identifier: DOID:9000598
Synonyms: Cranial Nerve Injury; Traumatic Cranial Neuropathies; Traumatic Cranial Neuropathy
Parent terms: is a cranial nerve disease; is a Craniocerebral Trauma
Child terms with annotated genes: Oculomotor Nerve Injuries (1); Hypoglossal Nerve Injuries (20); Vestibulocochlear Nerve Injuries (1); Facial Nerve Injuries (12); Trigeminal Nerve Injuries (1); Optic Nerve Injuries (53)
Evidence codes: IEP expression pattern

Genes annotated directly (2):
- Bmp4 (bone morphogenetic protein 4): IEP PMID:16420416
- Cx3cl1 (C-X3-C motif chemokine ligand 1): IEP PMID:15153618

Further genes annotated to more specific terms (80):
Ccr3 Tnfrsf1a Plau Igf1r Snw1 Ngfr Kcnj10 Cd59b Csf1 Bcl2 Smad2 Ret Aqp9 Aif1 Pdgfb Jun Ntrk2 Adamts1 Pax6 Smad9 Fgfr1 Aqp4 Adcy10 Ndufa5 Adnp
mt-Co1 Mt3 Bdnf Ctss Txnrd1 Clu Atf2 Nefm Tp53 Amigo3 Ybx3 Mme Neo1 Arg2 Csf3 Gfra2 Cfl1 Tlr2 Prkaca Ptpn5 Myrf Nampt Adcyap1 Adrb2 Smad3
Rhoa Gfra1 Fto Ntrk1 Ngf Pecam1 Bax Ednra Tradd Csnk2b Prkacb Ep300 Smad1 Smad7 Smad4 Gdnf Tlr4 Cdk2 Edn1 Ctsb Acvr1b Csf1r Fgf2 Il1r1 Pawr
C3 Ncam1 Hgf Mcam Ednrb
